Phenotype: metal resistance: decreased (silver)
Species: Candida albicans SC5314
Database: Candida Genome Database phenotype annotations
Parent terms: is a metal resistance: decreased

Genes whose perturbation gives this phenotype (1):
- CRP1 (Crp1p): null, homozygous diploid, classical genetics PMID:10940034
